Organism: Homo sapiens
Source: miEAA, GO Annotations indirect mature

microRNAs (10):
hsa-miR-4691-3p, hsa-miR-4539, hsa-miR-6777-3p, hsa-miR-3130-5p, hsa-miR-1295b-5p, hsa-miR-146a-3p, hsa-miR-4714-5p, hsa-miR-1912-3p, hsa-miR-218-5p, hsa-miR-4482-5p

microRNA set: NAD+ nucleotidase, cyclic ADP-ribose generating (GO:0061809)
